Relations of Homo sapiens ZBTB14 in curated interaction databases, through Pathway Commons

ZBTB14 interacts with AP1M1 (IntAct/BioGRID) [PMID 25416956, 32296183]; APEX1 (BioGRID) [PMID 28986522]; ATP5PO (IntAct/BioGRID) [PMID 25416956]; ATRIP (BioGRID) [PMID 31757956]; BAZ2B (IntAct/BioGRID) [PMID 25416956]; BRCA1 (BioGRID) [PMID 21880590]; BYSL (IntAct/BioGRID) [PMID 25416956, 32296183]; C2orf68 (IntAct/BioGRID) [PMID 32296183]; CAPN6 (IntAct/BioGRID) [PMID 32296183]; CASP6 (IntAct) [PMID 32814053]; CBX8 (IntAct/BioGRID) [PMID 25416956, 32296183]; CDK16 (IntAct/BioGRID) [PMID 25416956, 32296183]; CDKL3 (IntAct/BioGRID) [PMID 25416956]; CEP19 (IntAct/BioGRID) [PMID 25416956, 32296183]; CUL3 (BioGRID) [PMID 35563538]; CYCS (IntAct) [PMID 32814053]; DDX39A (BioGRID) [PMID 32393512]; DDX6 (IntAct/BioGRID) [PMID 32296183]; EAF1 (IntAct/BioGRID) [PMID 25416956]; EGFR (BioGRID) [PMID 28065597]; EIF1AD (IntAct/BioGRID) [PMID 25416956]; ELAVL1 (BioGRID) [PMID 19322201]; ELK3 (IntAct/BioGRID) [PMID 35140242]; EMC8 (HPRD) [PMID 15629158]; ENKD1 (IntAct/BioGRID) [PMID 25416956].
ZBTB14 interacts with EPHA2 (IntAct/BioGRID) [PMID 26496610]; EPM2AIP1 (IntAct/BioGRID) [PMID 25416956, 32296183]; FAM161A (IntAct/BioGRID) [PMID 25416956]; FAM90A1 (IntAct/BioGRID) [PMID 25416956]; FEV (IntAct/BioGRID) [PMID 35140242]; FGFR3 (IntAct) [PMID 32814053]; GORASP2 (IntAct/BioGRID) [PMID 25416956, 29892012]; GRIN2C (IntAct) [PMID 32814053]; GSN (IntAct) [PMID 32814053]; H2AX (BioGRID) [PMID 31757956]; H4C1 (BioGRID) [PMID 30804502]; H4C11 (BioGRID) [PMID 30804502]; H4C12 (BioGRID) [PMID 30804502]; H4C13 (BioGRID) [PMID 30804502]; H4C14 (BioGRID) [PMID 30804502]; H4C15 (BioGRID) [PMID 30804502]; H4C16 (BioGRID) [PMID 30804502]; H4C2 (BioGRID) [PMID 30804502]; H4C3 (BioGRID) [PMID 30804502]; H4C4 (BioGRID) [PMID 30804502]; H4C5 (BioGRID) [PMID 30804502]; H4C6 (BioGRID) [PMID 30804502]; H4C8 (BioGRID) [PMID 30804502]; H4C9 (BioGRID) [PMID 30804502]; HIP1 (IntAct) [PMID 32814053].
ZBTB14 interacts with HRAS (IntAct) [PMID 32814053]; HUS1 (IntAct/BioGRID) [PMID 26186194, 28514442, 33961781]; HUS1B (IntAct/BioGRID) [PMID 28514442, 33961781]; INTS3 (IntAct/BioGRID) [PMID 25416956]; KAT5 (IntAct/BioGRID) [PMID 25416956]; KLF11 (IntAct) [PMID 32814053]; KLF12 (IntAct/BioGRID) [PMID 35140242]; KLF15 (IntAct/BioGRID) [PMID 35140242]; KLF16 (IntAct/BioGRID) [PMID 35140242]; KLF3 (IntAct/BioGRID) [PMID 35140242]; KLF8 (IntAct/BioGRID) [PMID 35140242]; KLF9 (IntAct/BioGRID) [PMID 35140242]; LRIF1 (IntAct) [PMID 32814053]; MAD2L1BP (IntAct/BioGRID) [PMID 25416956, 32296183]; MFAP1 (IntAct/BioGRID) [PMID 25416956]; MORF4L2 (IntAct/BioGRID) [PMID 25416956]; MRPL11 (IntAct/BioGRID) [PMID 32296183]; NAA10 (IntAct/BioGRID) [PMID 25416956, 32296183]; NAA11 (IntAct/BioGRID) [PMID 32296183]; NACC1 (BioGRID) [PMID 19121354]; OPTN (IntAct) [PMID 32814053]; PIN1 (IntAct/BioGRID) [PMID 25416956]; PNKP (IntAct/BioGRID) [PMID 25416956, 32296183]; POLR2L (IntAct/BioGRID) [PMID 25416956]; PRMT1 (BioGRID) [PMID 12183049].
ZBTB14 interacts with PRPF40A (IntAct) [PMID 32814053]; RAD1 (IntAct/BioGRID) [PMID 26186194, 28514442, 33961781]; RAN (IntAct) [PMID 32814053]; RC3H1 (BioGRID) [PMID 26170170]; RNASEH2B (IntAct/BioGRID) [PMID 32296183]; RNPS1 (IntAct/BioGRID) [PMID 25416956]; RPA1 (BioGRID) [PMID 31757956]; RPA2 (BioGRID) [PMID 31757956]; RPL9 (IntAct/BioGRID) [PMID 25416956]; RPL9P7 (IntAct/BioGRID) [PMID 25416956]; RPL9P8 (IntAct/BioGRID) [PMID 25416956]; RPS25 (IntAct/BioGRID) [PMID 32296183]; RPS7 (IntAct/BioGRID) [PMID 25416956, 31515488]; SCNM1 (IntAct/BioGRID) [PMID 25416956]; SDCBP (IntAct/BioGRID) [PMID 25416956]; SH3GLB1 (IntAct) [PMID 32814053]; SNRPB2 (IntAct/BioGRID) [PMID 25416956, 32296183]; SP7 (IntAct/BioGRID) [PMID 35140242]; SYNCRIP (IntAct/BioGRID) [PMID 26496610]; SYT16 (IntAct/BioGRID) [PMID 25416956]; TCEANC (IntAct/BioGRID) [PMID 25416956, 32296183]; TNFSF14 (IntAct) [PMID 33179750]; TRIM55 (BioGRID) [PMID 31391242]; TSTD2 (IntAct/BioGRID) [PMID 32296183]; TXN2 (IntAct/BioGRID) [PMID 25416956].
ZBTB14 interacts with UBQLN1 (IntAct) [PMID 32814053]; WNT9A (IntAct/BioGRID) [PMID 32296183]; ZBTB21 (BioGRID) [PMID 15629158]; ZCCHC10 (IntAct/BioGRID) [PMID 25416956]; ZMAT2 (IntAct/BioGRID) [PMID 25416956]; ZRANB1 (BioGRID) [PMID 35944360].